oligopeptide transmembrane transporter activity
Drosophila melanogaster, Gene Ontology annotations

Enables the transfer of oligopeptides from one side of a membrane to the other. Oligopeptides are molecules that contain a small number (2 to 20) of amino-acid residues connected by peptide linkages.

Identifier: GO:0035673
Parent terms: is a transmembrane transporter activity
Child terms with annotated genes: ABC-type oligopeptide transporter activity (1); tripeptide transmembrane transporter activity (3); dipeptide transmembrane transporter activity (3)
Aspect: molecular function
Evidence codes: IEA electronic annotation; IGI genetic interaction

Genes annotated directly (1):
- yin (yin): enables, IGI with UniProtKB:Q9HC29 PMID:20406817; IEA

Further genes annotated to more specific terms (6):
- CG2930 (uncharacterized protein)
- Shawn (shawn)
- CG3156 (uncharacterized protein)
- Tyler (tyler)
- CG2616 (uncharacterized protein)
- CG9444 (uncharacterized protein)
